microRNA set: Pigl
Species: Mus musculus
Database: miEAA, miRTarBase mature

microRNAs (1):
mmu-miR-19b-3p
